Organism: Homo sapiens
Source: DSigDB
Evidence: ChEMBL activity

Targets (5):
- HSD17B10 (hydroxysteroid 17-beta dehydrogenase 10): Potency 31622.8 nM
- F2 (coagulation factor II, thrombin)
- EHMT2 (euchromatic histone lysine methyltransferase 2): Potency 50118.7 nM
- CYP3A4 (cytochrome P450 family 3 subfamily A member 4): Potency 10000.0 nM; Potency 12589.3 nM
- ALDH1A1 (aldehyde dehydrogenase 1 family member A1): Potency 14125.4 nM

Compound: Silybin
